# Abnormality of the musculature

Organism: Homo sapiens
Source: Human Phenotype Ontology gene annotations
Further genes annotated only to more specific terms: 3025

Abnormality originating in one or more muscles, i.e., of the set of muscles of body.

Genes with this phenotype in their diseases (28):
- ANTXR2 (ANTXR cell adhesion molecule 2): Infantile systemic hyalinosis (ORPHA:2176, very frequent)
- APC (APC regulator of Wnt signaling pathway): Desmoid tumor (ORPHA:873, very frequent)
- BTNL2 (butyrophilin like 2): Sarcoidosis (ORPHA:797, frequent)
- CCM2 (CCM2 scaffold protein): cerebral cavernous malformation 1 (OMIM:116860)
- CTNNB1 (catenin beta 1): Desmoid tumor (ORPHA:873, very frequent)
- EIF2AK2 (eukaryotic translation initiation factor 2 alpha kinase 2): Early-onset generalized limb-onset dystonia (ORPHA:256, very frequent)
- ELOVL4 (ELOVL fatty acid elongase 4): Spinocerebellar ataxia type 34 (ORPHA:1955, occasional)
- FBN1 (fibrillin 1): Stiff skin syndrome (ORPHA:2833, occasional)
- FBN2 (fibrillin 2): Congenital contractural arachnodactyly (ORPHA:115, very frequent)
- FH (fumarate hydratase): Hereditary leiomyomatosis and renal cell cancer (ORPHA:523, very frequent)
- FOXC2 (forkhead box C2): lymphedema-distichiasis syndrome (OMIM:153400)
- HLA-DRB1 (major histocompatibility complex, class II, DR beta 1): Sarcoidosis (ORPHA:797, frequent)
- KCNA1 (potassium voltage-gated channel subfamily A member 1): episodic ataxia type 1 (OMIM:160120)
- KRIT1 (KRIT1 ankyrin repeat containing): cerebral cavernous malformation 1 (OMIM:116860)
- LMNA (lamin A/C): Mandibuloacral dysplasia with type A lipodystrophy (ORPHA:90153, occasional)
- MAPRE2 (microtubule associated protein RP/EB family member 2): Multiple benign circumferential skin creases on limbs (ORPHA:2505, occasional)
- MYH8 (myosin heavy chain 8): Trismus-pseudocamptodactyly syndrome (ORPHA:3377, very frequent)
- NBN (nibrin): Nijmegen breakage syndrome (ORPHA:647, occasional)
- NEXMIF (neurite extension and migration factor): X-linked intellectual disability, Cantagrel type (ORPHA:85277, frequent)
- NOTCH3 (notch receptor 3): Infantile myofibromatosis (ORPHA:2591, very frequent); familial partial lipodystrophy type 1 (OMIM:608600)
- ORAI1 (ORAI calcium release-activated calcium modulator 1): Stormorken-Sjaastad-Langslet syndrome (ORPHA:3204, very frequent)
- PDCD10 (programmed cell death 10): cerebral cavernous malformation 1 (OMIM:116860)
- PDGFRB (platelet derived growth factor receptor beta): Infantile myofibromatosis (ORPHA:2591, very frequent)
- SHQ1 (SHQ1, H/ACA ribonucleoprotein assembly factor): Early-onset generalized limb-onset dystonia (ORPHA:256, very frequent)
- STIM1 (stromal interaction molecule 1): Stormorken-Sjaastad-Langslet syndrome (ORPHA:3204, very frequent)
- TOR1A (torsin family 1 member A): Early-onset generalized limb-onset dystonia (ORPHA:256, very frequent)
- TUBB (tubulin beta class I): Multiple benign circumferential skin creases on limbs (ORPHA:2505, occasional)
- WAS (WASP actin nucleation promoting factor): thrombocytopenia 1 (OMIM:313900)

Identifier: HP:0003011
Synonyms: Muscular abnormality
Parent terms: is a Abnormality of the musculoskeletal system
Child terms with annotated genes: Neoplasm of striated muscle (25); Abnormal muscle physiology (2683); Abnormal skeletal muscle morphology (2024)
